Organism: Homo sapiens
Source: Enrichr library Azimuth 2023
Set type: marker genes of a cell type
Resource: https://azimuth.hubmapconsortium.org/

Genes (9):
- C7 (complement C7)
- COL1A2 (collagen type I alpha 2 chain)
- COL6A2 (collagen type VI alpha 2 chain)
- FMO2 (flavin containing dimethylaniline monoxygenase 2)
- FOXD1 (forkhead box D1)
- ITIH5 (inter-alpha-trypsin inhibitor heavy chain 5)
- MFAP4 (microfibril associated protein 4)
- SRPX2 (sushi repeat containing protein X-linked 2)
- TBX18 (T-box transcription factor 18)

Gene list: Motor Cortex-cross-species Cluster-Vascular Lepotomeningeal Cell
